Respiratory Sounds
Rattus norvegicus, Rat Genome Database disease ontology annotations

Noises, normal and abnormal, heard on auscultation over any part of the RESPIRATORY TRACT.

Identifier: DOID:9003157
Synonyms: Breathing Sound; Breathing Sounds; Crackle; Crackles; Lung Sound; Lung Sounds
Parent terms: is a Respiratory Signs and Symptoms
Child terms with annotated genes: Snoring (2)
Evidence codes: ISO sequence orthology

Genes annotated directly (30):
- Cc2d1a (coiled-coil and C2 domain containing 1A): ISO from ClinVar PMID:25741868
- Cftr (CF transmembrane conductance regulator): ISO from ClinVar PMID:10228103
- Col1a2 (collagen type I alpha 2 chain): ISO from ClinVar PMID:16705691
- Creld1 (CRELD disulfide isomerase 1): ISO from ClinVar PMID:25741868
- Dnah5 (dynein, axonemal, heavy chain 5): ISO from ClinVar PMID:11788826
- Dock8 (dedicator of cytokinesis 8): ISO from ClinVar PMID:25741868
- Eln (elastin): ISO from ClinVar PMID:28492532
- Epg5 (ectopic P-granules 5 autophagy tethering factor): ISO from ClinVar PMID:25741868
- Fbln1 (fibulin 1): ISO from ClinVar PMID:25741868
- Fgfr1 (Fibroblast growth factor receptor 1): ISO from ClinVar PMID:10861678
- Grin2a (glutamate ionotropic receptor NMDA type subunit 2A): ISO from ClinVar PMID:25741868
- Gstp1 (glutathione S-transferase pi 1): ISO from CTD PMID:18950799
- Il13 (interleukin 13): ISO PMID:18312531
- Il17a (interleukin 17A): ISO PMID:20199725
- Il4 (interleukin 4): ISO from CTD PMID:18410779
- Kmt2a (lysine methyltransferase 2A): ISO from ClinVar PMID:22795537
- Loxl3 (lysyl oxidase-like 3): ISO from ClinVar PMID:25741868
- Magel2 (MAGE family member L2): ISO from ClinVar PMID:27195816
- Mbtps2 (membrane-bound transcription factor peptidase, site 2): ISO from ClinVar PMID:28492532
- Mecp2 (methyl CpG binding protein 2): ISO from ClinVar PMID:32581362
- Mmp9 (matrix metallopeptidase 9): ISO PMID:18391843
- Ms4a2 (membrane spanning 4-domains A2): ISO PMID:18269668
- Piezo2 (piezo-type mechanosensitive ion channel component 2): ISO from ClinVar PMID:25741868
- Pmp22 (peripheral myelin protein 22): ISO from ClinVar PMID:10399754
- Polr2a (RNA polymerase II subunit A): ISO from ClinVar PMID:31353023
- Polr3a (RNA polymerase III subunit A): ISO from ClinVar PMID:25741868
- Rac1 (Rac family small GTPase 1): ISO from ClinVar PMID:25741868
- Slc25a46 (solute carrier family 25, member 46): ISO from ClinVar PMID:25741868
- Smarca4 (SWI/SNF related BAF chromatin remodeling complex subunit ATPase 4): ISO from ClinVar PMID:25741868
- Tbck (TBC1 domain containing kinase): ISO from ClinVar PMID:25741868

Genes annotated directly: ISO from ClinVar (6):
Ddx3x Eftud2 Npr2 Scn2a Kansl1 Maf
